GO term: interleukin-18 receptor activity
Species: Gallus gallus
Database: Gene Ontology annotations
Description: Combining with interleukin-18 and transmitting the signal from one side of the membrane to the other to initiate a change in cell activity.
Identifier: GO:0042008
Synonyms: IL-18 receptor activity; IL-18R
Parent terms: is a cytokine receptor activity
Aspect: molecular function
Evidence codes: IBA biological aspect of ancestor; IEA electronic annotation

Genes annotated directly (2):
- IL18R1 (interleukin 18 receptor 1): enables, IBA; IEA
- IL18RAP (interleukin 18 receptor accessory protein): enables, IBA; IEA
